GO term: cellular response to interleukin-1
Species: Xenopus tropicalis
Database: Gene Ontology annotations
Description: Any process that results in a change in state or activity of a cell (in terms of movement, secretion, enzyme production, gene expression, etc.) as a result of an interleukin-1 stimulus.
Identifier: GO:0071347
Synonyms: cellular response to IL-1
Parent terms: is a response to interleukin-1; is a cellular response to cytokine stimulus
Aspect: biological process
Evidence codes: ISS sequence or structural similarity

Genes annotated directly (1):
- usp10 (ubiquitin specific peptidase 10): acts upstream of or within, ISS
